Disease: autosomal recessive limb-girdle muscular dystrophy type 2S
Species: Mus musculus
Database: Alliance of Genome Resources disease annotations
Description: An autosomal recessive limb-girdle muscular dystrophy that has material basis in homozygous mutation in the TRAPPC11 gene on chromosome 4q35.
Identifier: DOID:0110287
Synonyms: AUTOSOMAL RECESSIVE LIMB-GIRDLE MUSCULAR DYSTROPHY TYPE R18; LGMD2S; LGMDR18; limb-girdle muscular dystrophy, autosomal recessive 18; limb-girdle muscular dystrophy, type 2S; TRAPPC11-RELATED CONDITION
Parent terms: is a autosomal recessive limb-girdle muscular dystrophy
Evidence codes: IEA electronic annotation

Associated genes (1):
- Trappc11 (trafficking protein particle complex 11): implicated via orthology, IEA based on TRAPPC11 (Hsa), trappc11 (Dre)
